Organism: Homo sapiens
Source: GenCC gene-disease validity submissions

Genes (1):
- SDHD (succinate dehydrogenase complex subunit D): definitive (autosomal dominant, Ambry Genetics); strong (autosomal dominant, Labcorp Genetics (formerly Invitae)) PMID:168000 PMID:11391798; definitive (autosomal dominant, G2P) PMID:10657297 PMID:11156372

Disease: pheochromocytoma/paraganglioma syndrome 1
Identifier: MONDO:0008192
